# AC091729.9

Organism: Homo sapiens
Source: miEAA, NPInter precursor

microRNAs (3):
- hsa-mir-148b
- hsa-mir-216b
- hsa-mir-98
